# rRNA modification

Organism: Pseudomonas aeruginosa PAO1
Source: Gene Ontology annotations
Aspect: biological process
Evidence codes: IBA biological aspect of ancestor; IEA electronic annotation

The covalent alteration of one or more nucleotides within an rRNA molecule to produce an rRNA molecule with a sequence that differs from that coded genetically.

Genes annotated directly (2):
- ksgA (ribosomal RNA small subunit methyltransferase A): involved in, IEA
- PA0559 (hypothetical protein): involved in, IBA

Further genes annotated to more specific terms (26):
- ftsJ (cell division protein FtsJ)
- PA0017 (Ribosomal RNA small subunit methyltransferase B)
- PA0354 (hypothetical protein)
- PA0370 (hypothetical protein)
- PA0419 (16S ribosomal RNA methyltransferase RsmE)
- PA0733 (16S rRNA pseudouridine(516) synthase)
- PA2043 (hypothetical protein)
- PA3048 (ribosomal RNA large subunit methyltransferase K/L)
- PA3179 (ribosomal large subunit pseudouridine synthase B)
- PA3680 (ribosomal RNA small subunit methyltransferase J)
- PA3806 (23S rRNA (adenine(2503)-C(2))-methyltransferase RlmN)
- PA3840 (SAM-dependent methyltransferase)
- PA3968 (pseudouridine synthase)
- PA4004 (23S rRNA (pseudouridine(1915)-N(3))-methyltransferase RlmH)
- PA4420 (S-adenosyl-methyltransferase MraW)
- PA4422 (hypothetical protein)
- PA4617 (hypothetical protein)
- PA4627 (16S rRNA methyltransferase)
- PA4936 (23S rRNA (guanosine(2251)-2'-O)-methyltransferase RlmB)
- PA5019 (hypothetical protein)
- PA5071 (16S ribosomal RNA methyltransferase RsmE)
- rlmD
- rluA (pseudouridine synthase)
- rluC (ribosomal large subunit pseudouridine synthase C)
- rluD (pseudouridine synthase)
- rsmG

Identifier: GO:0000154
Parent terms: is a rRNA processing; is a RNA modification
Child terms with annotated genes: rRNA pseudouridine synthesis (7); rRNA methylation (20)
